# Parkinson Disease

Organism: Homo sapiens
Source: Harmonizome dataset DisGeNET Gene-Disease Associations
Set type: disease
Association: gene-disease associations curated from genetic association studies
Measurement: genetic association by data aggregation from genome-wide association and other genetic association studies

Genes (1966):
A2M, ABCA1, ABCA5, ABCA7, ABCB1, ABCB6, ABCC2, ABCC8, ABL1, ACACA, ACAD8, ACAD9, ACE, ACE2, ACHE, ACMSD, ACO1, ACO2, ACOT7, ACP3, ACSBG1, ACTB, ACTBL2, ACTG1, ACTG2,
ADA, ADAM10, ADAM17, ADAMTSL1, ADARB2, ADCY5, ADCYAP1, ADCYAP1R1, ADGRB1, ADH1B, ADH1C, ADH4, ADH7, ADI1, ADIPOQ, ADORA1, ADORA2A, ADRB2, AFDN, AFF1, AFF2, AGAP1, AGER, AGFG1, AGO2,
AGT, AGTR1, AHR, AHSA1, AHSG, AIF1, AIFM1, AIMP2, AKR1A1, AKR1B1, AKT1, ALAD, ALB, ALDH1A1, ALDH1A2, ALDH2, ALOX5, AMBRA1, AMFR, AMIGO2, ANG, ANGPT1, ANGPT2, ANK1, ANK2,
ANKHD1, ANKK1, ANKRD50, ANO3, ANXA5, AOC1, APAF1, APBB1, APC, APEX1, APH1B, APLN, APLNR, APOA1, APOB, APOC3, APOD, APOE, APP, APRT, AQP1, AQP4, AQP9, AR, ARC,
ARF3, ARFGAP1, ARFGEF1, ARG1, ARID2, ARIH1, ARL6IP5, ARPC3, ARR3, ARRB1, ARSA, ASAH1, ASAP1, ASAP2, ASCL1, ASIC2, ASIP, ASPSCR1, ASXL1, ATAD1, ATF2, ATF4, ATG12, ATG13, ATG16L1,
ATG5, ATG7, ATM, ATN1, ATOX1, ATP13A2, ATP13A4, ATP1A3, ATP1B4, ATP2C1, ATP5F1B, ATP6AP2, ATP7A, ATR, ATXN10, ATXN2, ATXN3, ATXN8, AVP, AXIN1, AXIN2, B3GALT4, B3GAT1, B4GALNT1, BACE1,
BACE2, BAG1, BAG3, BAG5, BAP1, BAX, BCHE, BCKDK, BCL2, BCL2L1, BCL2L11, BCR, BDNF, BECN1, BGLAP, BIN1, BIN3, BMAL1, BMAL2, BMI1, BMP2, BMS1, BMX, BNIP3L, BORCS7,
BPIFA2, BRAF, BRCC3, BRINP1, BST1, C19orf12, C1QC, C1R, C4A, C4B, C4B_2, C9orf72, CA12, CA2, CA8, CAB39L, CACNA1A, CACNG5, CACUL1, CACYBP, CADPS2, CALB1, CALB2, CALCA, CALCOCO2,
CALCR, CALD1, CALR, CAPN1, CARD16, CARTPT, CASK, CASP1, CASP3, CASP6, CASP7, CASP8, CASP9, CASR, CASS4, CAST, CAT, CAV1, CAV2, CBLIF, CBLL2, CBS, CCDC154, CCDC62, CCDC82,
CCK, CCKAR, CCKBR, CCL2, CCL26, CCL3, CCL5, CCN2, CCN6, CCND3, CCR2, CCR3, CCR5, CCR7, CD14, CD180, CD19, CD200, CD200R1, CD24, CD274, CD28, CD2AP, CD34, CD36,
CD38, CD44, CD46, CD47, CD55, CD59, CD68, CD69, CDA, CDAN1, CDC42, CDCP2, CDH8, CDK1, CDK5, CDK5R1, CDK6, CDKL5, CDKN1A, CDKN1B, CDKN2A, CDKN2B, CDKN2D, CDNF, CEACAM1,
CEACAM6, CEBPB, CEL, CFB, CFP, CHAT, CHCHD10, CHCHD2, CHDH, CHI3L1, CHIT1, CHM, CHMP2B, CHORDC1, CHP1, CHRFAM7A, CHRM3, CHRNA4, CHRNA5, CHRNB3, CHRNB4, CHST1, CIB1, CISD1, CIT,
CLDN1, CLDN7, CLEC4D, CLK1, CLN3, CLOCK, CLSTN3, CLU, CMA1, CNBP, CNDP1, CNGA1, CNKSR3, CNNM2, CNR1, CNR2, CNTF, CNTN1, CNTN2, CNTN5, CNTN6, CNTNAP2, COASY, COL11A2, COL13A1,
COL17A1, COL18A1, COL19A1, COL1A1, COL5A2, COMT, COPE, COPS5, COQ2, COX10, COX5A, COX8A, CP, CPLX1, CPOX, CRAT, CREB1, CRHR1, CRISP2, CRK, CRMP1, CRP, CRY1, CRY2, CRYAB,
CRYZ, CSF1, CSF1R, CSF2, CSF3, CSMD1, CSNK1D, CSRP3, CST3, CTIF, CTNNA3, CTNNB1, CTNNBL1, CTNS, CTRL, CTSB, CTSC, CTSD, CTSK, CTSL, CTSZ, CUL1, CUL9, CUX1, CWC22,
CX3CL1, CX3CR1, CXADR, CXCL12, CXCL8, CXCR4, CYBB, CYC1, CYLD, CYP17A1, CYP1A1, CYP1A2, CYP1B1, CYP20A1, CYP27B1, CYP2B6, CYP2C19, CYP2C9, CYP2D6, CYP2D7, CYP2E1, CYP3A4, CYP3A5, CYP4F3, DAB1,
DAPK1, DAPK2, DAPK3, DAXX, DBH, DBI, DBN1, DBNL, DCC, DCDC2, DCN, DCTN1, DCTN4, DCUN1D1, DDC, DDIT3, DDIT4, DDRGK1, DDX53, DECR1, DENR, DEPDC7, DGKD, DGKQ, DHDDS,
DHRS11, DICER1, DLD, DLG1, DLG2, DLG4, DLGAP3, DLGAP4, DMD, DMPK, DMRT1, DNAJA2, DNAJB1, DNAJB6, DNAJB9, DNAJC1, DNAJC12, DNAJC13, DNAJC14, DNAJC5, DNAJC6, DNER, DNM1L, DNM3, DNMT1,
DNMT3B, DOCK3, DPEP1, DPP4, DPP7, DPYD, DPYSL2, DRAXIN, DRD1, DRD2, DRD3, DRD4, DRD5, DST, DTNBP1, DUSP2, DUSP26, DUSP8, DVL1, DYNLT3, DYRK1A, E2F1, EBF3, EBPL, ECD,
EDN1, EEF1A1, EEF1A2, EEF2, EEF2K, EGF, EGFR, EGLN1, EGR1, EHHADH, EHMT1, EIF1, EIF2B1, EIF2B2, EIF2B3, EIF2B4, EIF2S2, EIF3A, EIF4A2, EIF4E, EIF4EBP1, EIF4G1, ELAVL1, ELAVL2, ELAVL4,
ELF4, ELK3, ELOVL7, ENDOG, ENDOU, ENO2, EPHB1, EPHB2, EPHX1, EPHX2, EPO, EPRS1, ERBB2, ERBB3, ERCC6L2, ERG, ERN1, ESR1, ESR2, ESRRG, EXOSC6, EZH2, F12, F2, F2R,
F2RL1, F3, F9, FA2H, FAAH, FABP3, FADD, FAF1, FAIM2, FAM47E, FAM47E-STBD1, FAS, FASLG, FASN, FBP1, FBRS, FBXO2, FBXO41, FBXO42, FBXO48, FBXO7, FBXO8, FBXO9, FBXW12, FBXW7,
FCER2, FCGR2B, FCGR3A, FCGR3B, FDXR, FEZ1, FFAR1, FGB, FGF1, FGF13, FGF18, FGF2, FGF20, FGF23, FGF8, FGF9, FGG, FH, FHIT, FHL5, FKBP10, FKBP1A, FKBP1B, FKBP2, FKBP3,
FKBP4, FKBP5, FKBP7, FKBP9, FLNB, FLVCR1, FMC1, FMR1, FN1, FOSL2, FOXA1, FOXA2, FOXO1, FOXO3, FPR2, FRY, FSD1, FSD1L, FSIP1, FST, FTH1, FTL, FTMT, FUBP1, FUS,
FXN, FXYD1, FYCO1, FYN, FZD4, G3BP1, G6PD, GABARAP, GABARAPL2, GABBR1, GABPA, GAD1, GAD2, GAK, GAL, GALC, GALNS, GAP43, GAPDH, GAST, GATA2, GBA1, GBA2, GBF1, GC,
GCG, GCH1, GDF1, GDF15, GDF5, GDNF, GET3, GFAP, GFPT1, GHR, GHSR, GIGYF2, GIP, GIT1, GJB1, GJB2, GJB6, GJC2, GK5, GLA, GLB1, GLI1, GLI2, GLIS1, GLP1R,
GLRX, GLS, GLUD1, GLUD2, GLUL, GNAL, GNAQ, GNPDA2, GOLGA6A, GORASP2, GPC4, GPER1, GPNMB, GPR139, GPR143, GPR151, GPR158, GPR17, GPR3, GPR37, GPR37L1, GPR55, GPR6, GPR65, GPR78,
GPR88, GPRC5C, GPRC5D, GPRC6A, GPX1, GPX4, GPX6, GPX7, GRAP2, GREM1, GRIA2, GRIK2, GRIK3, GRIN1, GRIN2A, GRIN2B, GRIN2C, GRIN2D, GRK2, GRK3, GRK5, GRK6, GRM2, GRM3, GRM4,
GRM5, GRM8, GRN, GRP, GSK3B, GSPT1, GSR, GSTA4, GSTK1, GSTM1, GSTM2, GSTO1, GSTO2, GSTP1, GSTT1, GTF2H1, GTF2H4, GTPBP6, H2BC12L, H3C1, H3C10, H3C11, H3C12, H3C2, H3C3,
H3C4, H3C6, H3C7, H3C8, HAMP, HAPLN2, HAS2, HBG1, HCAR2, HCLS1, HCN1, HCN2, HCN3, HCRT, HCRTR1, HDAC1, HDAC2, HDAC4, HDAC6, HDAC9, HEATR3, HEPH, HERPUD1, HEXA, HFE,
HGF, HIF1A, HIF3A, HIP1R, HIPK2, HIVEP3, HK1, HK2, HLA-A, HLA-B, HLA-C, HLA-DQB1, HLA-DRA, HLA-DRB1, HLA-DRB5, HLF, HMGB1, HMGXB3, HMOX1, HMOX2, HNF4A, HNMT, HNRNPA1, HOMER1, HOOK2,
HOXD13, HP, HPD, HPGDS, HRH3, HS1BP3, HSD17B10, HSD17B13, HSD17B6, HSD17B7, HSD3B7, HSF1, HSP90AA1, HSP90B1, HSPA1A, HSPA1B, HSPA1L, HSPA2, HSPA4, HSPA5, HSPA8, HSPA9, HSPB1, HSPB2, HSPB3,
HSPD1, HTR1A, HTR1B, HTR2A, HTR6, HTRA1, HTRA2, HTT, IAPP, ICAM1, IDE, IDUA, IFNA1, IFNA13, IFNAR1, IFNG, IGF1, IGF1R, IGF2, IGF2R, IGFALS, IKBKB, IL10, IL13, IL13RA1,
IL17A, IL17D, IL18, IL1A, IL1B, IL1RN, IL23A, IL27, IL2RA, IL2RB, IL33, IL4, IL6, IL7, IL9, IMMT, INPP5F, INPP5K, INS, INSR, IP6K2, IREB2, ISG15, ISG20, ISYNA1,
ITGA8, ITGAM, ITGB2, ITIH1, ITPKB, ITPR1, ITPR3, ITSN2, JTB, JUP, KANSL1, KCNA5, KCNIP4, KCNJ4, KCNJ6, KCNMA1, KDM6B, KDR, KEAP1, KHDRBS1, KHSRP, KIF2A, KL, KLC1, KLF4,
KLF6, KLF9, KLHDC1, KLK2, KLK3, KLK6, KLK7, KMT2A, KNG1, KREMEN1, KRT10, KRT31, KRT7, L1CAM, LAD1, LAG3, LAMB2, LAMC2, LAMP1, LAMP2, LAMP3, LAT, LBP, LCLAT1, LCN1,
LCN2, LDLR, LDOC1, LEP, LGALS1, LGALS3, LGALS4, LGMN, LGR5, LGR6, LHFPL2, LIF, LIFR, LIG4, LILRB1, LIN28A, LINC02210-CRHR1, LINGO1, LINGO2, LMNA, LMX1A, LMX1B, LOC101060233, LOC102724334, LOC102724560,
LONP1, LPA, LPAR3, LPO, LRP1, LRP10, LRP2, LRP6, LRP8, LRPAP1, LRPPRC, LRRK1, LRRK2, LSAMP, LSM2, LTA, LTF, LY6E, LYPD5, MACF1, MAFF, MAG, MAK16, MANF, MAOA,
MAOB, MAP1B, MAP1LC3A, MAP1LC3B, MAP1S, MAP2, MAP2K2, MAP2K6, MAP2K7, MAP3K11, MAP3K12, MAP3K13, MAP3K3, MAP3K5, MAP4K4, MAP6, MAPK1, MAPK10, MAPK14, MAPK3, MAPK8, MAPK8IP1, MAPT, MARCHF5, MARCHF7,
MARK1, MARK2, MAS1, MAT2B, MATN3, MBD2, MBD5, MBP, MC1R, MCAT, MCCC1, MCF2L, MCHR1, MCIDAS, MCL1, MCOLN1, MCPH1, MCTS1, MCU, MDGA2, MECOM, MED1, MEF2C, MEF2D, MEFV,
MEGF8, MFAP1, MFGE8, MFHAS1, MFN2, MGAM, MGLL, MGMT, MICOS10-NBL1, MIDN, MIF, MINDY4, MIP, MKRN2, MLKL, MME, MMP1, MMP2, MMP3, MMP7, MMP8, MMP9, MMRN1, MOG, MOK,
MPHOSPH6, MPO, MPRIP, MPZ, MRC1, MRGPRX1, MRGPRX3, MRGPRX4, MRPS30, MS4A6A, MSC, MSMB, MSRA, MSX1, MT-CO2, MT-CYB, MT-ND1, MT-ND2, MT-ND3, MT-ND5, MT1A, MT1B, MT1E, MT2A, MT3,
MTA1, MTDH, MTFMT, MTHFD1, MTHFR, MTIF3, MTNR1B, MTOR, MTPAP, MTR, MTRR, MTTP, MTX1, MUL1, MVP, MX2, MYC, MYCN, MYD88, MYDGF, MYL4, MYO5C, MYOC, MZB1, NACC1,
NAGLU, NANOS3, NAT2, NBL1, NCAPD2, NCAPG2, NCEH1, NCK2, NCS1, NCSTN, NDE1, NDFIP1, NDN, NDRG1, NDRG2, NDUFA1, NDUFA2, NDUFAF2, NDUFS3, NDUFS4, NDUFS7, NDUFV2, NECTIN2, NEDD4, NEDD4L,
NEDD8, NEDD9, NEFH, NEFL, NEFM, NEIL1, NEK1, NELFE, NES, NEUROD6, NEUROG2, NFAT5, NFE2, NFE2L1, NFE2L2, NFKB1, NFKB2, NFKBIA, NGF, NGFR, NHS, NIF3L1, NKTR, NLN, NLRP1,
NLRP3, NMD3, NMS, NNMT, NOCT, NOD2, NOL3, NOS1, NOS2, NOS3, NOTCH2, NOTCH4, NOX1, NOX4, NPAS2, NPC1, NPC2, NPDC1, NPEPPS, NPM1, NPM3, NPPA, NPPB, NPPC, NPTX2,
NPY, NQO1, NQO2, NR0B2, NR1I2, NR1I3, NR2C1, NR3C1, NR3C2, NR4A1, NR4A2, NRF1, NRG1, NRGN, NRTN, NSF, NT5E, NTF3, NTF4, NTM, NTRK1, NTRK2, NTS, NUB1, NUBP1,
NUCB1, NUCB2, NUCKS1, NUCLEOLIN, NUDT1, NUFIP2, NUP62, NUS1, NXF1, OBP2A, OCM, OGA, OGDH, OGG1, OMP, OPA1, OPN1MW, OPN1MW2, OPN3, OPN4, OPRL1, OPRM1, OPTN, OR10A4, ORAI1,
OSMR, OXER1, OXR1, P2RX1, P2RX2, P2RX3, P2RX4, P2RX5, P2RX6, P2RX7, P2RY1, P2RY2, P2RY6, P4HB, PACRG, PAEP, PAFAH1B1, PAGR1, PAH, PAK1, PAK6, PAM, PANK1, PANK2, PAPOLA,
PARK7, PARL, PARP1, PAWR, PAX4, PCMT1, PCNA, PCNT, PCP4, PDAP1, PDC, PDCD2, PDCD4, PDE10A, PDE1B, PDE4A, PDE7A, PDE7B, PDE8B, PDHA1, PDIA2, PDIA3, PDIK1L, PDPK1, PDSS1,
PDSS2, PDXK, PDYN, PEA15, PEAK1, PEBP1, PECAM1, PEDS1, PEDS1-UBE2V1, PELI1, PENK, PER1, PFN3, PGK1, PGLYRP1, PGLYRP2, PGLYRP3, PGLYRP4, PGP, PHACTR2, PHB1, PHF1, PHLDA2, PHOX2B, PHYHD1,
PIAS2, PICALM, PIEZO1, PIGC, PIK3C2B, PIK3CA, PIK3CB, PIK3CD, PIK3CG, PIN1, PINK1, PIP4P2, PITX2, PITX3, PKD1, PLA2G1B, PLA2G6, PLAG1, PLB1, PLD1, PLD2, PLEK, PLEKHM1, PLEKHO1, PLG,
PLIN4, PLK1, PLK2, PLPPR1, PLXNA2, PLXNA4, PM20D1, PNMT, PNO1, PNOC, PNPLA6, PODXL, POLB, POLDIP2, POLG, POLR1D, POMC, PON1, PON2, POTEF, POTEM, POU2F1, POU5F1, PPARA, PPARD,
PPARG, PPARGC1A, PPBP, PPID, PPIF, PPIG, PPIL1, PPIL2, PPIL3, PPIL4, PPIL6, PPM1H, PPP1R13L, PPP1R15A, PPP1R17, PPP1R1A, PPP1R1B, PPP1R2C, PPP1R9B, PPP2R2B, PPP3R1, PPP4C, PPY, PQBP1, PRDM2,
PRDM6, PRDX1, PRDX2, PRDX3, PRDX5, PREP, PRKAA1, PRKAA2, PRKAB1, PRKACA, PRKACB, PRKAR1A, PRKAR1B, PRKAR2A, PRKCD, PRKCG, PRKD1, PRKN, PRKRA, PRL, PRNP, PROC, PROCR, PROK2, PROKR2,
PROP1, PROS1, PRPH2, PRRX1, PRRX2, PRSS2, PRSS21, PRSS53, PRSS55, PSAP, PSAT1, PSEN1, PSEN2, PSENEN, PSG5, PSIP1, PSMA2, PSMB8, PSMB9, PSMC1, PSMC4, PSMD11, PSMD6, PSMG1, PSPH,
PSPN, PTBP1, PTEN, PTGDR2, PTGDS, PTGER2, PTGER4, PTGES, PTGES3, PTGS2, PTH, PTK2B, PTN, PTPA, PTPN22, PTPN5, PTPN6, PTPRA, PTPRC, PTPRU, PTRHD1, PTX3, PVALB, PXDNL, PYCARD,
QDPR, QRSL1, QSOX1, RAB10, RAB1A, RAB1B, RAB29, RAB32, RAB35, RAB39B, RAB3B, RAB3IP, RAB6A, RAB6B, RAB7A, RAB7B, RAB8A, RABEP2, RAC1, RAD23A, RAD51, RAD51B, RAI1, RALBP1, RAN,
RAP1B, RAP2B, RAPH1, RASD1, RB1, RBM19, RBM3, RBMS3, RCBTB1, REG1A, REG3A, REL, REM1, REN, RENBP, RER1, REST, RET, RFC1, RGMA, RGS10, RGS2, RGS4, RGS9, RHEB,
RHOT1, RHOV, RIC3, RIDA, RING1, RIPK1, RIPK3, RIT2, RMC1, RMDN1, RMDN2, RMDN3, RNASE1, RNASE4, RNF11, RNF146, RNF19A, RNF41, RNH1, ROCK1, ROCK2, ROM1, ROS1, RPH3A, RPL14,
RPL23A, RPL32, RPL6, RPS27A, RPS6, RPS6KB1, RPS8, RPSA, RRAS, RRAS2, RREB1, RRN3, RSPO2, RTL10, RTN1, RTN4R, RUNX1, RXRA, S100A10, S100A9, S100B, SAGE1, SALL1, SARM1, SART3,
SAT1, SATB1, SATB2, SBNO1, SBNO2, SCARB2, SCD, SCG3, SCGN, SCLY, SCN1A, SCN2A, SCN8A, SCN9A, SEC14L2, SEC16A, SEC22A, SEL1L, SELE, SELENOH, SELENOP, SELENOT, SEMA5A, SEMA6A, SEPHS1,
SEPTIN14, SEPTIN4, SEPTIN5, SERPINA1, SERPINA3, SERPINA5, SERPINE1, SERPINF1, SERPINF2, SESN2, SESN3, SETD1A, SETD2, SETD7, SF3B1, SFSWAP, SGCA, SGK1, SGSM3, SGTA, SH3BP5, SH3GL2, SH3RF1, SHC3, SHH,
SHMT1, SHMT2, SHOC1, SI, SIAH1, SIGLEC7, SIGMAR1, SIPA1L2, SIRPA, SIRT1, SIRT2, SIRT3, SIRT5, SIRT7, SIT1, SKAP2, SKIL, SKP1, SLC11A1, SLC11A2, SLC14A2, SLC16A1, SLC16A7, SLC17A5, SLC17A6,
SLC18A2, SLC18A3, SLC19A1, SLC1A1, SLC1A2, SLC1A6, SLC20A2, SLC22A1, SLC22A5, SLC25A27, SLC25A28, SLC25A3, SLC2A1, SLC2A13, SLC2A14, SLC2A4, SLC2A6, SLC2A9, SLC30A10, SLC33A1, SLC39A2, SLC39A8, SLC40A1, SLC41A1, SLC45A3,
SLC50A1, SLC52A2, SLC6A11, SLC6A13, SLC6A2, SLC6A3, SLC6A4, SLC6A8, SLC7A1, SLC7A11, SLC7A5, SLC8A1, SLC8A3, SLC8B1, SLCO6A1, SMARCA1, SMG1, SMN1, SMN2, SMPD1, SMPD2, SMPD3, SMS, SMUG1, SNAP23,
SNAP25, SNCA, SNCAIP, SNCB, SNCG, SNRNP70, SNRPF, SNX3, SNX6, SOAT1, SOCS3, SOD1, SOD2, SOD3, SORL1, SOST, SOX2, SOX6, SP1, SPAG11A, SPAG11B, SPARC, SPG7, SPHK1, SPN,
SPP1, SPPL2C, SPR, SPRY1, SPTBN1, SPTSSB, SPZ1, SQSTM1, SRA1, SREBF1, SRGAP3, SRRM2, SRY, SST, ST13, ST3GAL2, ST8SIA3, ST8SIA4, STAT1, STAT3, STAT4, STBD1, STH, STIM1, STK35,
STK39, STMN2, STUB1, STX1B, STX6, STXBP1, STXBP3, SUCLA2, SUGT1, SV2B, SV2C, SYBU, SYN3, SYNJ1, SYNM, SYP, SYT11, SYT17, SYVN1, TAC1, TACR1, TAF1, TAL1, TALDO1, TAOK2,
TAP1, TARDBP, TAS1R2, TAS2R13, TAS2R38, TBC1D5, TBC1D9, TBK1, TBP, TBX4, TCEANC2, TCF3, TCIM, TCL1B, TCOF1, TEF, TET1, TET2, TF, TFAM, TFB1M, TFB2M, TFDP2, TFEB, TFR2,
TFRC, TGFA, TGFB1, TGFB2, TGFBR1, TGM2, TGS1, TH, THAP1, THBS1, THOP1, THY1, TIAL1, TICAM2, TIGAR, TIMM23, TIMM8A, TIMP1, TIMP2, TIMP3, TINAGL1, TIPE2, TKT, TLCD3B, TLE5,
TLN1, TLR2, TLR4, TLR9, TLX2, TM7SF2, TMBIM6, TMC3, TMED10, TMED7, TMED7-TICAM2, TMED9, TMEM106B, TMEM132E, TMEM163, TMEM175, TMEM229B, TMEM230, TMEM59, TMEM98, TMPRSS6, TMPRSS9, TNF, TNFRSF12A, TNFRSF14,
TNFRSF1A, TNFRSF1B, TNFRSF4, TNIK, TNK2, TNKS2, TNMD, TOMM20, TOMM40, TOR1A, TOR2A, TOX3, TP53, TP63, TPCN2, TPH2, TPM1, TPO, TPPP, TPSD1, TPSG1, TPT1, TPTE2, TRAF2, TRAF6,
TRAM1, TRAP1, TRAPPC2L, TRAPPC4, TRAT1, TREM1, TREM2, TRH, TRIB3, TRIM10, TRIM13, TRIM17, TRIM27, TRIM3, TRIM32, TRIM41, TRIM9, TRPC1, TRPC6, TRPM2, TRPM7, TRPV1, TRPV6, TSC2, TSPO,
TST, TTR, TUBA1A, TUBA4A, TUFM, TUSC2, TWNK, TXN, TXNIP, TXNRD1, TXNRD3, TYMS, TYR, TYROBP, TYW1B, UBAC1, UBB, UBC, UBE2E2, UBE2K, UBE2L3, UBE2L6, UBE2V1, UBE3A, UBQLN1,
UBQLN2, UBTF, UCHL1, UCHL3, UCN, UCP1, UCP2, UGT1A9, ULK1, UMOD, UNC13C, UQCRFS1, UQCRH, USO1, USP1, USP10, USP13, USP15, USP24, USP25, USP3, USP30, USP37, USP40, UTRN,
UTS2R, VAPB, VCAM1, VCP, VDAC1, VDR, VEGFA, VGF, VHL, VIM, VIP, VIPR1, VIPR2, VN1R1, VPS11, VPS13C, VPS26A, VPS29, VPS35, VPS41, VSNL1, VSX1, WAS, WASF2, WASHC1,
WBP1L, WFS1, WNT1, WNT2, WNT3, WNT4, WNT5A, WWC1, WWOX, XBP1, XIAP, XK, XPO5, XPR1, XRCC1, XRCC3, XYLT2, YKT6, YOD1, YWHAE, YWHAG, YWHAH, YWHAZ, ZFP90, ZFPM1,
ZFYVE26, ZGLP1, ZGPAT, ZNF165, ZNF184, ZNF253, ZNF436, ZNF512B, ZNF569, ZNF629, ZNF646, ZNF746, ZNF763, ZP3, ZSCAN21, ZUP1

Link: https://www.disgenet.org/browser/0/1/0/C0586392
